Organism: Homo sapiens
Source: ChEA3 tissue library, colon
Content: genes co-expressed with the factor in samples of this tissue

Co-expressed genes (300):
PLD4, CD3D, GRAP2, NKG7, SEPTIN1, CD79B, ADA, KRT1, CD6, LIMD2, ITGB7, TIPE2, CD5, CD52, GZMH, TMIGD2, CD8A, FERMT3, ASH2LP1, IL16, IGHD, CD247, IGLV4-3, UBASH3A, MYO1G,
LYL1, PARVG, TRBV6-3, ZNF683, EVL, CD7, GMIP, FCMR, LCK, SUSD3, FKBP8, TMC8, MATK, PTPN6, TRBV7-3, CRIP3, SIRPG, TRGV9, TRBV10-3, TRBV6-2, FCER2, FCRL6, TBC1D10C, TRBV7-4, DENND1C,
UCP2, CD180, LSP1, CD2, TRAF3IP3, TRBV5-1, CD37, TRBV19, HCST, PCED1B, RASGRP2, GZMM, TBX21, SNX20, CCR7, LAT, TRBV6-1, WAS, FASLG, FAM78A, LIM2, PVRIG, NRROS, SASH3, RASSF5,
GMFG, TRBV6-5, VPREB1, PTPRCAP, CD8B, CORO7, DEF6, TRBV18, HCG4P11, DOK2, SPOCK2, SCML4, RGS14, HBG2, IRF9, C19orf84, CD72, FGFBP2, TRBV7-9, TRBC2, TRAV5, ARMH1, NCF4, TRBV4-1, ARHGAP30,
SH2D1A, TRBC1, TRAC, ADCY7, P2RY8, OR13A1, ARHGAP25, HLA-DOB, IL2RB, ARHGDIB, TCL1A, LPXN, TRAV9-2, PLEKHF1, SELPLG, CYFIP2, ALOX5AP, CD27, KEL, HBM, PTPN7, CTSW, SLA2, BIN2, CD48,
GAPT, CX3CR1, TESPA1, GIMAP2, TRAV12-2, TRAV6, TRAV12-1, GTSF1L, ACAP1, RASAL3, RUNX3, RAC2, TRAV21, CD3E, CIDEB, MYL4, HLA-DMB, TRBV7-6, INPP5D, UBA7, MLC1, SHKBP1, ALAS2, TSC22D4, ARHGAP4,
LTB, PLCB2, CD4, MPO, UNC13D, TCL1B, KCNAB2, TRGC2, CORO1A, RIN3, TRAV36DV7, GPSM3, CNPY3, TRGC1, LY86, TTC24, HEMGN, AHSP, CYTIP, PSTPIP1, ITGAL, AKNA, SYTL1, ARHGAP45, CTD-2545M3.6,
TSPAN32, LCN8, CEACAM21, ARHGEF1, TRAV24, DENND2D, HCLS1, ARHGAP9, TRBV6-6, CLIC3, HVCN1, PTK2B, FCRLA, KLF1, TRBV7-7, SIT1, VAMP1, GZMB, KLRK1, CD300A, FAM110A, S1PR4, ZNF672, GPR25, ALOX5,
TRBV21-1, ADGRG5, CPNE5, GNG7, SLA, MPP1, UBA52, FGD3, S1PR5, FLT3LG, PSMB9, TEPSIN, CARD11, FGD2, LST1, ITGB2, TFEB, ZAP70, RGS19, UBXN11, GATA1, TRAV10, HBQ1, APBB1IP, MAL,
MAP4K1, CD53, TMEM175, THEMIS, LRCH4, ARAP1, C11orf21, GIMAP7, STXBP2, SAP25, IFIT1B, PIK3R5, SP140, CYTH4, USF1, SMAP2, KIR2DP1, TRGV10, HBB, DOK3, TRAV14DV4, DPEP2, OR2W3, CD96, CD40LG,
GAB3, ADORA2A, ARRB2, IKZF1, MSRB1, R3HDM4, GNLY, THEMIS2, TRBV24-1, AC104389.1, P2RX1, C16orf54, GYPC, GIMAP4, CFP, TRAT1, PPM1M, MTMR14, RCSD1, RAB37, FBXO7, CYBA, SH2D2A, RHOG, LIME1,
CYTH1, WIPF1, POU2F2, GPR18, CD28, BTLA, JAML, SSTR3, TRBV4-3, ACRBP, FES, PCP2, NMUR1, CD1D, NLRP1, PPOX, RP11-564A8.8, CTB-133G6.1, SH2D3C, SLC4A1, HBA2, PHOSPHO1, CCND3, NAGK, RNF166

Transcription factor: NKX6-3 (NK6 homeobox 3)
